Organism: Macaca mulatta
Source: Gene Ontology annotations
Aspect: biological process
Evidence codes: IEA electronic annotation

Genes annotated directly: involved in, IEA (10):
TGFB2, WNT3A, WNT11, LRRC32, WNT5A, TGFBR2, CHD7, SMAD2, WNT8A, WNT7A

Further genes annotated to more specific terms (2):
FOXE1 SOX11

GO term: secondary palate development
The biological process whose specific outcome is the progression of the secondary palate from an initial condition to its mature state. This process begins with the formation of the structure and ends with the mature structure. The secondary palate is the part of the palate formed from the fusion of the two palatine shelves, extensions of the maxillary prominences.
Identifier: GO:0062009
Parent terms: is a roof of mouth development
Child terms with annotated genes: hard palate development (2); soft palate development (2)
